Organism: Homo sapiens
Source: Human Phenotype Ontology gene annotations

Genes with this phenotype in their diseases (24):
- MUTYH (mutY DNA glycosylase): Familial colorectal cancer Type X (ORPHA:440437, very frequent)
- ATM (ATM serine/threonine kinase): Familial colorectal cancer Type X (ORPHA:440437, very frequent)
- EPCAM (epithelial cell adhesion molecule): Lynch syndrome (ORPHA:144, very frequent)
- CHEK2 (checkpoint kinase 2): Familial colorectal cancer Type X (ORPHA:440437, very frequent); Li-Fraumeni syndrome (ORPHA:524, occasional)
- TP53 (tumor protein p53): glioma susceptibility 1 (OMIM:137800); Li-Fraumeni syndrome (ORPHA:524, occasional)
- TGFBR2 (transforming growth factor beta receptor 2): Lynch syndrome (ORPHA:144, very frequent)
- MLH1 (mutL homolog 1): Lynch syndrome (ORPHA:144, very frequent); mismatch repair cancer syndrome 1 (OMIM:276300, 10/21)
- KRAS (KRas proto-oncogene, GTPase): Lynch syndrome (ORPHA:144, very frequent)
- POLE (DNA polymerase epsilon, catalytic subunit): Familial colorectal cancer Type X (ORPHA:440437, very frequent)
- PMS2 (PMS1 homolog 2, mismatch repair system component): Lynch syndrome (ORPHA:144, very frequent); mismatch repair cancer syndrome 4 (OMIM:619101)
- SEMA4A (semaphorin 4A): Familial colorectal cancer Type X (ORPHA:440437, very frequent)
- MSH2 (mutS homolog 2): Lynch syndrome (ORPHA:144, very frequent); mismatch repair cancer syndrome 2 (OMIM:619096)
- RPS20 (ribosomal protein S20): Familial colorectal cancer Type X (ORPHA:440437, very frequent)
- ERBB2 (erb-b2 receptor tyrosine kinase 2): glioma susceptibility 1 (OMIM:137800)
- POLD1 (DNA polymerase delta 1, catalytic subunit): Familial colorectal cancer Type X (ORPHA:440437, very frequent)
- NPAT (nuclear protein, coactivator of histone transcription): Familial colorectal cancer Type X (ORPHA:440437, very frequent)
- MSH6 (mutS homolog 6): Lynch syndrome (ORPHA:144, very frequent); mismatch repair cancer syndrome 3 (OMIM:619097, 1/2)
- BMPR1A (bone morphogenetic protein receptor type 1A): Familial colorectal cancer Type X (ORPHA:440437, very frequent)
- PMS1 (PMS1 homolog 1, mismatch repair system component): Lynch syndrome (ORPHA:144, very frequent)
- PIK3CA (phosphatidylinositol-4,5-bisphosphate 3-kinase catalytic subunit alpha): Lynch syndrome (ORPHA:144, very frequent)
- IDH1 (isocitrate dehydrogenase (NADP(+)) 1): glioma susceptibility 1 (OMIM:137800)
- MDM2 (MDM2 proto-oncogene): Li-Fraumeni syndrome (ORPHA:524, occasional)
- CDKN2A (cyclin dependent kinase inhibitor 2A): Li-Fraumeni syndrome (ORPHA:524, occasional)
- BRCA2 (BRCA2 DNA repair associated): Familial colorectal cancer Type X (ORPHA:440437, very frequent); high grade glioma (OMIM:613029, 1/2)

Phenotype: Glioblastoma multiforme
A tumor arising from glia in the central nervous system with macroscopic regions of necrosis and hemorrhage. Microscopically, glioblastoma multiforme is characterized by regions of pseudopalisading necrosis, pleomorphic nuclei and cells, and microvascular proliferation.
Identifier: HP:0012174
Synonyms: Glioblastoma
Parent terms: is a Glioma
